Organism: Mus musculus
Source: miEAA, NPInter mature

microRNAs (5):
- mmu-miR-137-3p
- mmu-miR-20a-3p
- mmu-miR-29a-3p
- mmu-miR-31-3p
- mmu-miR-691

microRNA set: Capn2
